# mRNA catabolic process (GO:0006402)

Organism: Drosophila melanogaster
Source: FlyEnrichr library GO Biological Process GeneRIF
Set type: genes linked to the term through PubMed papers that mention both

Genes (12):
arm, aub, bam, E(z), mbf1, mbl, nanos, Pc, pcm, Rcd-1, twin, wisp
